PD086002
Homo sapiens, Probes & Drugs

Targets (12):
- AURKA (aurora kinase A): biochemical pActivity 6.37
- BTK (Bruton tyrosine kinase): biochemical pActivity 6.9
- HGF (hepatocyte growth factor): cellular pActivity 7.2
- KDR (kinase insert domain receptor): biochemical pActivity 7.08
- LCK (LCK proto-oncogene, Src family tyrosine kinase): biochemical pActivity 7.48
- MAPK9 (mitogen-activated protein kinase 9): biochemical pActivity 5.33
- MET (MET proto-oncogene, receptor tyrosine kinase): biochemical pActivity 8.47
- MST1R (macrophage stimulating 1 receptor): biochemical pActivity 8.89
- PIM1 (Pim-1 proto-oncogene, serine/threonine kinase): biochemical pActivity 5.11
- RPS6KA5 (ribosomal protein S6 kinase A5): biochemical pActivity 4.28
- RPS6KB1 (ribosomal protein S6 kinase B1): biochemical pActivity 4.19
- TEK (TEK receptor tyrosine kinase): biochemical pActivity 6.66
